Organism: Drosophila melanogaster
Source: FlyBase gene groups

Members (4):
- CG9396 (uncharacterized protein)
- Mpc1
- CG32832 (uncharacterized protein)
- CG9399 (uncharacterized protein)

Gene group: Slc54 family of mitochondrial pyruvate carriers (SLC54)
Identifier: FBgg0001666
Parent terms: subgroup of Transmembrane carrier proteins (SLC)
